Organism: Rattus norvegicus
Source: Reactome, Enrichment Map gene sets
Note: members projected from human orthologs

Genes (6):
- Mre11 (MRE11 double strand break repair nuclease)
- Nbn (nibrin)
- Kat5 (lysine acetyltransferase 5)
- Kpna2 (karyopherin subunit alpha 2)
- Rad50 (RAD50 double strand break repair protein)
- Atm (ATM serine/threonine kinase)

Pathway: Sensing of DNA Double Strand Breaks
Identifier: 10184043
